GO term: defense response to fungus
Species: Mus musculus
Database: Gene Ontology annotations
Description: Reactions triggered in response to the presence of a fungus that act to protect the cell or organism.
Identifier: GO:0050832
Synonyms: defence response to fungi; defence response to fungus; defense response to fungi
Parent terms: is a defense response; is a response to fungus
Child terms with annotated genes: antifungal humoral response (16); antifungal innate immune response (16); neutrophil-mediated killing of fungus (5)
Aspect: biological process
Evidence codes: IDA direct assay; IEA electronic annotation; IGI genetic interaction; IMP mutant phenotype; ISO sequence orthology

Genes annotated directly (19):
- Hamp (hepcidin antimicrobial peptide): acts upstream of or within, IDA PMID:2995362 | involved in, ISO
- Ctsg (cathepsin G): acts upstream of or within, IGI with Elane PMID:10714686; IMP PMID:10714686
- Mpo (myeloperoxidase): acts upstream of or within, IMP PMID:10085024 | involved in, IEA
- Elane (elastase, neutrophil expressed): acts upstream of or within, IGI with Ctsg PMID:10714686; IMP PMID:10714686; IMP PMID:11907569
- Il17rc (interleukin 17 receptor C): involved in, IMP PMID:20554964
- Il17a (interleukin 17A): involved in, IMP PMID:20554964
- Clec1a (C-type lectin domain family 1, member a): acts upstream of or within, IMP (has input CHEBI:167605) PMID:29489751
- Gpr15lg (G protein coupled receptor 15 ligand): involved in, IEA; ISO
- Cotl1 (coactosin like F-actin binding protein 1): involved in, IDA PMID:11785969
- Tgfb1 (transforming growth factor, beta 1): involved in, ISO; IEA
- Pik3cd (phosphatidylinositol-4,5-bisphosphate 3-kinase catalytic subunit delta): acts upstream of or within, IMP PMID:24009720
- Zbp1 (Z-DNA binding protein 1): involved in, IMP PMID:33109609
- Ncf1 (neutrophil cytosolic factor 1): acts upstream of or within, IMP PMID:10714686; IMP PMID:16041040
- Nlrp10 (NLR family, pyrin domain containing 10): involved in, IMP PMID:23071280
- Jagn1 (jagunal vesicle mediated transporter 1): involved in, IMP PMID:25129145
- Spon2 (spondin 2, extracellular matrix protein): acts upstream of or within, IMP (occurs in macrophage) PMID:14691481
- Hrg (histidine-rich glycoprotein): involved in, IMP PMID:18797515; ISO
- Clec4n (C-type lectin domain family 4, member n): involved in, IDA PMID:20493731
- Il17ra (interleukin 17 receptor A): involved in, IMP PMID:20554964

Genes annotated directly: involved in, ISO (4):
- Gapdh (glyceraldehyde-3-phosphate dehydrogenase)
- Tslp (thymic stromal lymphopoietin)
- Leap2 (liver-expressed antimicrobial peptide 2)
- Hamp2 (hepcidin antimicrobial peptide 2)

Further genes annotated to more specific terms (31):
- Defb42 (defensin beta 42)
- Bcl10 (B cell leukemia/lymphoma 10)
- Ang3 (angiogenin, ribonuclease A family, member 3)
- Ltf (lactotransferrin)
- Ang5 (angiogenin, ribonuclease A family, member 5)
- Defb19 (defensin beta 19)
- Rarres2 (retinoic acid receptor responder (tazarotene induced) 2)
- Ang2 (angiogenin, ribonuclease A family, member 2)
- Ang6 (angiogenin, ribonuclease A family, member 6)
- Clec4a2 (C-type lectin domain family 4, member a2)
- Clec4e (C-type lectin domain family 4, member e)
- Clec7a (C-type lectin domain family 7, member a)
- Ang4 (angiogenin, ribonuclease A family, member 4)
- Myo1f (myosin IF)
- Spag11a (sperm associated antigen 11A)
- Npy (neuropeptide Y)
- Cxcl1 (C-X-C motif chemokine ligand 1)
- Clec4d (C-type lectin domain family 4, member d)
- App (amyloid beta precursor protein)
- Cx3cr1 (C-X3-C motif chemokine receptor 1)
- Ang (angiogenin, ribonuclease, RNase A family, 5)
- Gapdhrt (glyceraldehyde-3-phosphate dehydrogenase, retrotransposed)
- Il36rn (interleukin 36 receptor antagonist)
- Plcg2 (phospholipase C, gamma 2)
- Gapdhrt2 (glyceraldehyde-3-phosphate dehydrogenase, retrotransposed 2)
- Card9 (caspase recruitment domain family, member 9)
- Fam3a (FAM3 metabolism regulating signaling molecule A)
- Tac1 (tachykinin 1)
- Camp (cathelicidin antimicrobial peptide)
- Arg1 (arginase, liver)
- Vip (vasoactive intestinal polypeptide)
